Organism: Homo sapiens
Source: CellMarker 2.0
Tissue: Placenta
Condition: normal

Marker genes (1):
- FOXP3 (forkhead box P3): experiment (PMID 32973787)

Cell type: Regulatory T(Treg) cell, Placenta
Cell Ontology: CL:0000815
Papers: Altered Levels of Decidual Immune Cell Subsets in Fetal Growth Restriction, Stillbirth, and Placental Pathology. Frontiers in immunology 2020 (PMID 32973787)
